Organism: Homo sapiens
Source: Harmonizome dataset JASPAR Predicted Human Transcription Factor Targets 2025
Set type: transcription factor
Association: target gene-transcription factor associations predicted using known transcription factor binding site motifs
Measurement: association by computational motif search

Genes (2500):
H4C15, H3C7, H2AC11, PTBP1, P2RY8, KLF18, CRELD2, FBF1, SNRPD2, ALPK3, FAM25G, MRPL4, H2BC4, ZNF714, FZD9, KCNN4, SMIM5, SPDYE8, SLC39A13-AS1, LEPROT, LYPD8, RNASE1, TBC1D3G, FAM221B, PRAMEF20,
PDE4C, MAIP1, PKD1L1, ZNF77, FAM174C, VMAC, NWD1, DUSP13B, GID8, GOLGA8J, GOLGA8Q, GOLGA8N, GOLGA8T, TMEM270, FZR1, KCNH8, SPMIP3, RAB33B, CTHRC1, ALG12, RBM14-RBM4, CT45A8, NRDE2, S100A9, CACNA1E,
AJM1, CPA4, GRAMD1A, ATP6V0E1, XAGE1A, IGFL1, MRPL33, PRKCZ, AKAP17A, DUT-AS1, RANBP1, SHOX, CCDC144A, NMRK2, TSPAN32, CYP3A7-CYP3A51P, MOB1B, RBP7, ASMT, KLC4, KCNK7, ARPIN-AP3S2, KRTAP2-3, SEPTIN5, PIP5KL1,
GET3, EXOSC4, MUC12, ANAPC5, RNF34, NR1I3, HMBS, KRTAP10-11, SAA2, PRICKLE1, RNF151, PARP12, PRDX1, CATSPER1, TOM1, SOHLH1, PTDSS2, LHFPL5, ACOT2, MX1, NUDT19, PHGDH, HOOK2, MCAT, MTHFD1L,
IRGC, ZNF493, RIPK2, RAB3GAP1, MRRF, SPACDR, CLTRN, OPN1MW3, EPX, SPNS1, P4HA2, SLURP1, PSMB11, TARP, RBM18, LPIN1, TSPO2, RNASE13, IL3RA, CCDC12, EEF2KMT, GCGR, RGPD1, BORCS7, NADK,
ODF1, GPNMB, SPMIP4, CRIP2, NR0B1, ZNF814, GNPDA1, MAP3K7, CYP27B1, SYCP2, SLC4A10, ZNF547, TSPY10, P2RX3, SLC16A3, SLC25A41, CHI3L2, BOLA2B, TBC1D26, NR2C2AP, FANCD2OS, NIT2, STK11, BPIFA3, CALML6,
TSTD1, PLOD3, PCMTD2, EDDM3B, S100A5, RNF125, RIBC2, SMC1B, WDR83OS, TRAPPC6A, NDUFA6, SLC16A5, CIMIP7, RAB25, LANCL3, SPANXA2, SYT12, COQ6, ARK2C, DEFB136, EMP3, ERLN, CD22, MIA, FAM246C,
FAM246B, USP43, PHKB, ANLN, TBC1D3I, CEMIP2, MYD88, SENP8, SLC25A42, BRWD1, GPR35, FDPS, MATCAP2, TSPAN16, LRFN3, TACO1, GTF2IRD2B, BCL11B, SYNE2, BAZ2A, PLIN2, PTGDS, ZIM3, PLPP6, ING4,
ARSD, RPIA, CSNK1E, CPNE2, TCF19, CCHCR1, TMPRSS5, MCM7, PRDX4, TMEM38A, RBM3, RGPD4, ITGA2B, EMILIN1, MIGA1, MRGPRD, NCKIPSD, KPTN, EI24, CORO7-PAM16, TMEM278, SPTBN2, TOP6BL, CIRBP, BTBD16,
MAP4K2, TMX2, GDNF, PAIP2, TOR1B, SLK, GUCY2C, KDSR-DT, DHRS7B, KLC3, ZNF3, HOOK1, RNASEH1, BFSP2, ARMCX1, C1QTNF1, RPSA2, QPRT, RAB3IL1, IBTK, PROC, ARHGEF1, MRPL43, PIWIL3, MAVS,
PLAAT4, KRTAP5-7, AKAP14, TPSB2, POLR1B, RRAS2, PRKDC, MCM4, DISP3, LAIR2, ITPA, IFITM1, NIPSNAP3B, PDK3, C1QTNF5, ZNF676, BICDL1, TMEM147, RRAD, CHAMP1, EXTL2, SLC30A7, NKG7, RSPH6A, NUDT1,
MRM2, NAPSA, RPL39L, UROS, BCCIP, FOXH1, PPP1R16A, OSBP2, FAM3D, PSME3, ATF7, PCBP4, CFAP73, CLDN19, BTBD19, RLF, CELA1, SLC11A1, MLST8, SLC35F2, POTEB3, MED9, PRSS48, MAP1S, PLCD1,
TDRD9, RBFOX3, COPS7A, SPATA31C2, OVCA2, NKX2-8, RPS15, TBC1D12, KIF1C, CCER2, PLIN1, MBD3L3, RRM1, MMP28, GPR25, COQ10A, AP5S1, OR10J1, POLR2D, ATG101, TUBGCP4, CXCL10, CNDP2, ASB16, ABCC10,
SLC23A1, RHOD, BOD1L1, CLIC3, ZYG11B, SFXN3, SGK3, GABPB2, THG1L, FSCN3, AMPD2, DEF8, CDK3, SCNN1D, SLC25A15, CSNK2A3, DELE1, HSPB8, VCF2, PXDNL, TMA7, DBNDD2, SYNPO2L, TRMU, PPP1R15A,
POLD1, SPATA25, HLA-F, GGTLC1, SEC23A, FAM86B2, FAM86B1, SCO2, FGFR3, CDC42EP5, CACNG6, SLC25A45, RABEPK, FABP3, TIRAP, CCDC149, CNIH2, SNRPF, MRTFB, SEC61A2, MAP9, CLIC4, DNM1L, ID2, CORIN,
NLRP3, ZNF140, SAAL1, PSG8, IL36R, BUB1B-PAK6, PON3, MAGEA9B, GPHN, GOLGA6D, GOLGA6B, MAGEB17, UFC1, MYBPC3, GOLGA6L10, RNASE8, MEAK7, WDFY2, ACSM1, ZGLP1, HTR7, RMI2, TRIM58, CIMAP1B, CT45A7,
MYBPHL, SIMC1, CLDN6, RPL36, SNRNP70, TRIM6-TRIM34, PLA2G2C, CCL22, FMO4, KATNA1, PLOD1, SLC26A4, UNC13D, NHERF2, ATPAF1, RAB40C, NR1I2, GPR160, FSCN1, GIPC3, DPP7, NLRC3, SARM1, SRSF10, CAND2,
CCM2L, PRAMEF14, OR51G2, DDX56, BAG5, SCIMP, ZG16, SCN11A, WDR48, OR56A5, TBC1D3, INTS8, BTNL3, REXO4, OR14A2, LHFPL7, MATCAP1, EDN3, GRK2, BMP8B, TMPRSS3, LNC-LBCS, TSC22D2, MDM2, CYB5B,
PPP1R27, LRP5, SLC2A4, TXNDC2, BORCS5, GMPPA, LMF2, C5AR1, IKZF4, ZNF211, WDR97, OR1G1, ZNF334, CADPS, KRTAP2-2, PLCXD1, PRAMEF13, BIRC7, ZFYVE21, ATP4B, ST6GALNAC3, ATP6V0C, AFTPH, TSGA10IP, ZNF208,
OR56A4, EEF1AKMT4-ECE2, LSP1, NUP85, ACOT8, TMSB15C, ZNF880, TPRX2, MTRF1L, ZC3H7B, STOM, KBTBD7, DUXA, MPP2, GON7, NPEPL1, POLR2J3, SHARPIN, CYB5D2, CRK, LIN7B, SDHAF1, HLF, HORMAD2, ETFB,
ZNF672, PLPPR2, TMUB1, ANKHD1-EIF4EBP3, HACL2, TMEM208, RUNX3, E2F4, CDK12, ACTBL2, EIF2AK3, EID3, CLN5, TUBA3D, PTCRA, TEX13B, CYSRT1, CARD10, TPSG1, ZNF320, RNF187, CENATAC, TTLL1, TMPRSS2, CAPN11,
FASTK, TXNRD3, COX4I2, ACSM5, WNT5A, AKAP5, EEF1A1, ELP3, SLC5A5, GJB4, MRPL55, HMOX2, TRIM51, PTPN11, SUPT7L, PCDHGA5, SLC6A20, MKNK2, GFM1, FANCI, SPINT1, SIRPG, COX8A, LY75-CD302, FANCA,
SLC2A1, HECA, ZNF713, SRSF5, ZNF771, CSRNP1, TCAP, TRIM2, TGM7, PI16, GFRA3, RETN, ZNF689, SCCPDH, PSMB7, MRPL35, CRTC1, OR4X2, NEIL1, GPR152, GLYCTK, LRIF1, EPHX3, CCDC93, SPDYE6,
ANKLE1, DUOXA1, ASDURF, ZNF579, KRTAP5-11, SLC39A5, LY6E, PTGES3L-AARSD1, PTGES3L, SPACA4, KCNK18, PRAMEF2, IFNL2, RAB8A, PARP16, TBC1D3E, ESRRB, IQCF6, FAM180B, SMCO2, DENND3, PDHB, TRPM1, ARHGEF5, SLC2A11,
RPS27, CARMIL2, CFAP161, CEACAM4, IQCF5, ANXA8L1, GDPD3, EBF2, PLA2G15, MFNG, NF1, SLC17A4, SLC6A18, NAT14, NINJ1, KRT83, ZNF474, AMT, SUMF1, ZNF709, SCART1, TPTE, RTF1, SMCP, CCDC117,
LILRA5, MRTFA, RPLP2, GPR32, PLEKHG2, SLC7A8, TBX10, CDH17, SRARP, MYO15B, SRSF3, INPP5D, LTBP3, ZZEF1, BCL2L12, PARP2, FMNL1, AQR, DMBT1, SDHAF3, LPCAT3, MIDN, MDM4, SNAPC2, PTS,
RAD54L, SLC25A6, SRGAP1, TLCD3B, TTC24, BOK, AURKC, POLM, AURKB, GP6, MTFR2, TTR, COL21A1, NR4A1, PDPK1, ZFC3H1, ZNF700, PRSS41, SPINT2, PPP1R9B, GLT6D1, LCP2, SLC2A6, THUMPD3, WASH8P,
VWC2, SLPI, SYNGR1, SULT2B1, DEFB106A, HELLS, SPC24, ESPNL, CHRNB1, AP3B2, GPD2, RIOX1, SLC7A4, ACAP3, TTC38, DDX46, TSC2, PIGU, APOBEC3B, RNASE6, ZNF540, WNT5B, ZNF429, ZEB1, MFN2,
MYSM1, LTBP1, UTP11, DHX35, ZNF101, NOXA1, EFEMP2, MLXIPL, NFKB2, PSMB8, PDIA3, FUT3, EGFL7, ARF1, SPEM1, OR1K1, PKN1, TWF2, SMARCD1, IER3, SPARC, CALR3, USP17L2, TELO2, SLC19A1,
MAP2K5, GFI1, SNX15, CA5A, GPATCH1, TSPAN4, CDPF1, GLDN, FAM90A3, CST5, CGB5, MRPL11, RNF2, EXOC3L2, IFITM2, ADAM15, MAGEE2, ARPC2, FAM161B, CFTR, RASSF3, LENEP, BRK1, CORO1A, MAFK,
AGK, CLCNKB, EDDM3A, STOX1, FCER2, RDH8, STOML2, AP2M1, UBXN10, ZNF66, RAMP2, MYLK, KYAT1, ITIH2, AVEN, NEU2, RPL34, SALL4, TOMM5, NLRP4, TGIF1, CLDN20, NLRP14, ZNF214, PTGIS,
ORAI2, NDUFA10, PLEKHB2, IFT80, MALSU1, OSGIN2, ZNF761, ZNF69, SPDYE2B, SPDYE1, SPDYE2, SLC29A4, SDHAF4, TNFRSF14, ATP5MGL, DGCR6L, SLC26A6, VAMP7, NBPF8, ZNF569, ST8SIA2, CKMT2, TK1, AFMID, UMOD,
DCT, CEL, PTGES2, LAMTOR3, GPAA1, CSRP1, ARAF, SPDYE11, SPDYE12, LDLRAD4, PXMP2, PIGM, REDIC1, GOLGA2, ATP5MJ, IL9R, CTRC, SLC35G6, APLP1, PDE6C, HENMT1, RINL, TRMT44, SNUPN, PRKRIP1,
LRRC23, AKR1B15, L3MBTL2, GPRIN3, AQP10, BLK, UBAP2, MTHFD2, ARHGAP36, DEPDC5, TMEM191C, BLVRB, SLBP, IGSF9, CLDN34, TMIGD2, TXNRD1, MAGEB5, CPA1, CCDC42, IFITM10, CEMP1, DHX9, ECM1, TYW5,
LCE6A, TRO, MAGIX, FAM107A, PPFIBP2, SH3BP2, RBAK-RBAKDN, ERC2, MAGEB16, SIDT2, MYOD1, PMPCB, ZC3H12D, PCDHGB1, STEAP3, OR8D2, CD8B2, GOLGA8H, MBD5, PTPRA, DHODH, CETP, KRTAP6-3, LCE4A, CISD3,
TIPE2, OR2H1, OR11A1, VPS72, SLC16A12, SPDYE18, NDUFS2, PICK1, WFDC3, DNTTIP1, OTUB1, CCDC170, RGS18, FEZ2, PIGL, RNF212, RFC2, GPR107, HYAL3, NAA80, DNAAF2, IL27, SS18, AQP2, CEP85,
CHAC1, C1QC, TM7SF2, GARIN1A, MS4A15, NUP62CL, DNAAF6, KCNN1, PIWIL4, KCNJ11, NUDT9, CCDC200, ZBTB8A, CTSB, OPRK1, GJB1, RTN2, DNAI2, GLTPD2, CTDSPL2, KCNIP3, MMP21, KLHL12, MIPEP, SLC2A3,
SLC46A1, DNTTIP2, TRAF3IP3, DNAJC19, STMN1, MYZAP, RIIAD1, PRSS58, ALDH3A2, ZNG1B, SLC20A1, LETM1, ZNF341, NDRG2, PLSCR3, ECHDC1, CLDN14, CKB, IMPDH2, GBA1, CAPN8, CDC42SE1, RNF7, SLC25A3, LGALS9C,
TGFB2, IL18BP, TOX4, VRK1, SCN4A, ACSS1, ECSCR, KPNB1, RAB39A, SPATA4, DIDO1, CCNB3, PALM3, MRAP2, ALG5, FAABTP, GUCA1B, CRIPTO3, MZT2B, KCTD13, ZNF723, PHLDB2, LDLRAP1, NT5DC4, FAM228B,
SLC19A2, APLP2, EVPLL, SLCO4A1, TCF23, LCE3A, MDH2, SMIM18, THAP1, EDC4, KHDRBS3, UBB, LGALS12, LDOC1, ROPN1L, DEK, TIMM9, GPM6B, OR2I1, CHIC2, SMPDL3B, TRAF3IP2, ZSCAN20, ORMDL3, ATAD3B,
TMEM74B, RNASE3, NCBP3, KIF17, TAF12, PEBP1, VSIG10, NKTR, FAM53C, INPP5J, TRAPPC14, NAA25, TMEM234, GPRIN1, MAP1LC3C, MED12, SORCS2, DCP2, PFKFB2, MYADML2, FABP1, FETUB, CST2, KRT38, TMEM175,
SLC3A2, TMA16, TTBK2, ARL8A, TMEM131L, ISLR2, NCAN, GALT, RERG, BCL2L13, SMIM29, ZNF777, SMIM10L1, USPL1, MED12L, MADCAM1, NCCRP1, GNAT2, OR1A1, AKR1B10, ACKR3, SLC35E4, ZNF280B, ANKRD60, KLHL17,
NOC2L, TM4SF19, PAFAH2, CLEC18A, OR51A4, ZNF423, CASQ1, MBD6, OR11H2, RACK1, PKNOX1, MAPRE2, RPP40, GUCA2A, SSH3, CCT3, ATG2A, ISM2, KRT14, PSTPIP2, KLHL35, RPS6KL1, LRRC53, NPPB, ZNF446,
PTPN6, H2AC20, SCARA5, SIL1, CD164, ECHDC2, TMPRSS4, PHLPP1, POLRMT, CLEC18C, NDUFB9, HEY2, PRRT1, PSMD6, TSSK1B, KIF23, APOBEC3C, NOMO3, TSPY2, TRPV6, BGLAP, ASMTL, HCLS1, ACVR2B, NPM2,
NR2C1, MARVELD1, PTER, ZNF675, OR52I2, GAL3ST1, CFAP20DC, CEP162, FCHO1, ZBTB7B, EVA1A, CT45A10, GABARAPL1, SPACA7, LRFN4, SULT1C3, NUTM2F, FMOD, ZNF679, METTL27, CCDC159, CYP19A1, MATN2, SERPINA6, VPS25,
TRIOBP, MAGEA11, CHURC1, CHURC1-FNTB, PKMYT1, IFNGR1, FBXO6, CERS3, CD70, RSAD1, BEST4, POLR3D, SLC6A13, LAMP3, FOXO4, OR4D1, RCBTB2, OR52H1, DPYS, LY6G5B, SMLR1, ZSCAN16, CELA3B, MAGEB2, OCM2,
NANP, PORCN, TRNP1, BCAS3, CFHR5, PABPC5, CHEK2, CCZ1B, TTLL11, ITGB1, APOC4, MEIOSIN, THSD7A, IL34, MRC1, FAM174A, TANGO6, PAPOLG, BCAP31, PRPF38B, SSX5, RAB11FIP4, CHRNB2, AZU1, KCTD11,
ROM1, AP5B1, EXTL3, DPP6, LCLAT1, MTPAP, SPATC1, LDLR, GBA2, TTC36, TEX44, ARMH3, MAG, IGFL4, FBL, MSL3B, ABHD4, ADIRF, RNF138, PRTN3, BBIP1, HSPA9, CHST6, CIMIP2C, KRT72,
NOBOX, KBTBD6, CIB1, CCR7, DRG2, SMYD1, NINL, UGGT2, PWWP3A, DEFA6, LY6G6C, MMP24OS, COPS4, VPS37B, BRCA2, ZAR1L, GRM1, INAVA, NDUFB10, KRT79, EPS8L3, GOLGA6C, CTSL, GRHL3, VDAC2,
MICAL2, MAGEB18, RNF167, ARHGAP33, KCTD5, NR5A2, ANKHD1, FAM234A, COA8, CATSPER4, MOGAT1, XDH, CHCHD3, KRTAP8-1, OR2A12, CYP11B2, LRRC66, PCMTD1, TBC1D3B, HNRNPCL4, ALDOC, CLASP2, PROM2, OXA1L, FGD2,
TXLNA, FSTL4, CCDC74B, IL1R1, CSP2, SLC34A1, CGN, KRT25, SDCBP2, CAPN1, CAMLG, GABARAP, SERPINF1, RBM6, CEBPZOS, CENPS-CORT, EIF5AL1, HOMER3, ZNF440, MTMR1, FBXL2, VPREB1, LCN15, PARK7, TSSC4,
SMOX, REXO1, SIKE1, HTR1B, CYRIB, MEI1, ABI2, DEFB119, PLAC1, GPR33, ACTG2, MYO1F, PRMT1, TANK, GINS4, OR6M1, PTP4A3, REG3A, CST4, CD1E, EFHC1, KLHDC8B, C4BPB, GOLGA8R, GOLGA8O,
GOLGA8K, PLAAT2, KRT84, RNF220, SVOPL, SEC61G, AGGF1, ACE2, LY96, CTAG1B, ZNF513, LRRC24, CCDC69, ZBTB10, VWC2L, WHR1, ETFBKMT, KRT19, WDR43, POMGNT1, OPLAH, TRAPPC9, GOLGA7B, SMIM10L2B, OR10S1,
TBC1D3K, IL36B, OR51B4, FAM90A17, FAM90A16, FAM90A9, FAM90A8, FAM90A18, TSPAN15, CLPS, TSEN15, AK4, MYO7B, NCF1, CCL25, STX18, ERICH4, OR10H4, FGF13, MPV17, IKZF1, SMIM42, MANBAL, TTLL2, ZNF490,
ZNF98, CRACR2B, RRAGB, PALLD, PDE11A, RBM47, SLC22A1, TMEM82, AIPL1, BLOC1S5, MRPL37, MAP6D1, SPIB, NSG2, FFAR2, ANXA2, TFF3, NPNT, TTYH3, RITA1, NR3C2, NUTM2D, ACTRT2, ZRANB1, SPSB1,
NLRP1, MT1F, FERMT3, RUNDC1, CD63, CIDEA, RAD18, MRGPRX1, SARS1, IL1RAP, CYP2W1, TMEM86A, PGLYRP3, WNT3, WNT9B, CALU, TMEM250, CLEC17A, PHYH, TBP, MBLAC1, CLPP, MRO, GOLGA7, SIRAL2,
RWDD3, SPAG4, ACOX2, FAM90A1, ODAD2, PHLDB3, OR8G3, OR1F1, SPATA12, PLBD2, PACRG, CA4, PAFAH1B3, CCNE1, TBC1D13, HYAL2, TMEM254, UGT1A7, FUNDC1, FABP6, ZMYND12, NCLN, SLC9A5, RBBP8, TMEM31,
ADRM1, NUTM2B, NUTM2A, WDR64, COXFA4, SLC25A11, UBALD2, HIBADH, MAT2B, OCEL1, HRAS, POLR1A, AIRE, KRT76, ITGAE, LAMTOR2, TYMS, DCAF11, S1PR4, UPK3A, SYPL2, CXCR1, SRGAP2, LRRC25, XAGE5,
HLA-DQA1, NPIPA8, UPP1, A2ML1, AIMP1, ALG3, EEF1AKMT4, LTV1, PPP2CA, CCL26, ABCC1, LILRA6, KIF7, UCK1, RIPK3, ATP6V0A2, C1QTNF8, EDEM2, VPS52, RPS18, SLC27A2, SPDYE13, PPFIA3, SPECC1L, PPM1A,
TPST2, DGAT2, ENTREP2, CCDC9, OBP2B, PRR22, TGFB1I1, DEFB103B, ENTHD1, MAGEA2B, IMPA1, PLP2, ICAM1, HKDC1, YOD1, CAPN9, DAG1, TXNDC11, ST3GAL6, ZBTB35, DNAAF3, FANCG, SLC51A, ZDHHC19, RDH5,
MAGEA12, CSAG1, NEUROG2, PGGT1B, PRRT2, APOL1, LARP4, ZFP64, NMRAL1, ZMYND19, SSX4, CEND1, MUCL3, DPH7, TCEA3, TAS2R30, ZNF729, NANOS3, TUBA3C, ZNF829, ZNF568, DDX10, SPANXB1, CXXC5, ZDHHC18,
NELFCD, NPIPA2, CDIPT, ATF7IP, TEC, AGMAT, SLC25A5, RAB7A, SLC35D2, AIFM2, KANK2, POLE2, ABRAXAS2, TRIM49C, DDX39A, EHD2, KHDC1, TOR1A, USHBP1, GTF2E2, MTMR12, PMEPA1, SEC31B, ZNF621, TTF2,
CHRNA4, TMEM202, DACT2, OR52B4, INTS7, DTL, DDA1, TTC19, ZSWIM7, TOMM20, NFATC2IP, KRT5, SLC30A5, ITGA8, CABYR, METRN, XPNPEP3, ACSBG2, HNRNPM, CCDC18, LASP1NB, RGS19, OPRL1, CYP3A4, ZW10,
FAM156B, FAM90A26, RNF207, GMPPB, TEX35, ZNF526, PRAMEF1, MSH6, WDR45, PTGIR, ZNF250, SGSM1, RANBP2, CEACAM18, MEPE, SUB1, BRD2, RHOXF2B, ATAD1, XRCC3, ZBTB7C, JMJD8, KRT24, ZNF282, ZNF479,
MYH3, B3GLCT, TMEM89, EXD3, GNB2, RND3, RSAD2, OR10Q1, PRDX2, GCM2, LRPPRC, RHCG, HID1, KLK10, EFHD1, APOM, GEMIN7, NDST1, PSMA6, ITM2C, SPSB2, VAMP5, MBL2, LIPT2, DLC1,
UBOX5, TMEM42, ETV2, CCR3, CLSTN2, GIPR, ZBTB37, ZCCHC12, TMEM129, GNA11, TRIM56, ASL, GSTP1, HDAC10, FBXL14, CDKL1, ACP7, GTF2IRD1, OR6V1, SKI, ATN1, FUS, JHY, STPG3, TSKU,
CNMD, ITPRIPL1, LIMS1, PNKD, ZNF862, RNF41, OR52B6, SEC14L4, HBA1, LY6G6F, CLSTN1, DLK2, FAM219B, SLC22A7, DNAJC11, CCR1, ERAL1, ATE1, LILRB2, TMBIM1, FASTKD1, COX6B1, ARSF, MATN1, LTBP4,
KLRC4-KLRK1, DDX55, OR2F2, ANXA10, LIMS2, CBFA2T2, THOC5, CRYBG2, CTPS1, EHD1, VPREB3, MGAM2, SAMD11, TAPBPL, ZNF37A, MRPL34, FOXE3, KCTD19, LRRC36, SLC3A1, ECD, HEXIM2, AKNA, PLPP2, TMEM184C,
PM20D2, STT3A, MICAL1, C3AR1, CMTM3, PDE2A, DAND5, SEC14L5, DOT1L, TMEM182, SLC67A2, RAP1GAP2, IFFO1, DDX54, PRPH2, HDGFL1, DDX20, HSD17B10, SMIM40, ZNF441, OXT, TFPI, ZNF622, LRRC8A, TMED7,
GALR3, FAM90A10, FAM90A19, CA7, DDX23, UGDH, NDUFS8, ANKRD37, TRMT1L, SLC61A1, EXOC3, NRBP1, CSTB, ZC2HC1A, OR2AT4, ZNF501, CAB39, OR5C1, GPR142, SNAP47, CCR5AS, THY1, S100A4, H2AJ, MATN3,
TEP1, GPC3, PCNX3, TUBB, MOCS3, HUS1, ZSCAN5B, RPL6, KRABD5, RNF26, ADAM20, DPYSL4, ZNF329, USP21, PIP5K1C, PROZ, OR10R2, AMMECR1, KRT78, GNG5B, OR5D16, LOC107987479, HPS3, PMS2, PLD4,
NTRK1, ZNF91, NLRP2, SLC35H1, VPS11, SNAPIN, DHDDS, METAP2, ANKRD35, TMEM161B, SNTB1, DMAP1, MAK16, CCDC14, DGKH, SYNM, FICD, CHRNB4, IGLL1, ZNF358, PIMREG, GBX2, COPS3, EIF4B, IFI6,
TNK2, HAUS5, CDC42EP1, DEAF1, TEX14, IGBP1C, RLBP1, SERHL2, CBL, KRT17, CYP1B1, ICA1, CELF3, SYNJ2, KLF17, ZNF92, TLCD2, CNN1, ATP5PO, METTL21C, TMEM95, TSC1, WDFY1, PLCB2, FUT5,
PAX4, SCAP, RGPD3, TRIM65, USP19, CST1, KLHL40, AKR1A1, SHLD1, FPR2, MGST2, GRIN2B, SAPCD1, CLUH, SFTPA2, TBX5, GSTM4, PDZK1IP1, TNFSF12, CFAP92, IPO11, SACK1E, RALA, LRRC74B, NRSN1,
NLGN3, DNALI1, ZNF185, STAMBPL1, IL17RE, GATD3, GDAP1L1, SUOX, TAF11L2, LACRT, ITPK1, ACR, AIMP2, PRKAB2, MRAP, FYCO1, PUM3, EPOR, GRM6, APCS, ENTPD3, CNBP, HERC1, HLA-DMA, LRRC37A3,
FGF22, HTATIP2, STK4, TATDN2, PUSL1, KIF2C, EFCAB9, ZNF385A, BRSK2, ASB10, OR14A16, SPMIP8, FOXA3, TMED5, NUP50, MUSK, CWC25, MXD3, AMMECR1L, AGAP5, AGAP9, POM121, PGM3, DAO, RHCE,
RPL3L, MED18, TSPO, SERPINB6, SNX13, TMED6, COQ3, UROC1, FAM90A15, FAM90A20, FAM90A5, FAM90A13, FAM90A14, ABHD17A, ZFHX2, THTPA, NDUFV2, RAB43, MARS1, ADRA2B, PCDH1, NAPRT, CCDC160, LGALS14, PAK4,
ZC3H12B, ZC4H2, ZNF718, SIPA1, CDRT15, SPTLC1, RFX2, ZNF100, CLDN5, RAB3B, SOX8, LMF1, RNF144B, APEH, COQ10B, PPIL2, ADPRM, GNAI2, CNDP1, CPM, TSKS, FAM216A, DPRX, LYPD3, MED19,
ZNF683, KCNJ6, ZC3H12C, GPX4, PGPEP1, WDR6, UBE3A, RUFY1, ZNF491, MYCBP2, OCIAD2, IDH3B, LGI3, IRF4, RAET1L, LDHAL6A, SCFD2, ADORA3, CKS1B, SHC1, EXOSC3, APOA5, ARL2, MRPS2, GOLGA6L9,
RRP36, CD248, MYLK2, IREB2, PDE6G, AKT1, EIF1AX, GPX8, EIF3E, EMC2, RBCK1, PI4K2A, CPZ, ZNF623, TGM2, PSMG1, COPB2, MFAP3L, MYO18B, HSD17B3, NACA2, CEP295, TMEM183A, FIS1, BRD1,
AMDHD2, ACOD1, SNX10, HSD17B11, MEPCE, GAGE12J, MPZ, EPHA1, IER3IP1, NAIP, DNAJC18, OR11H4, LMBR1, SLC45A4, FOXR2, MX2, AK9, ART5, UBE2NL, ALKBH1, SLIRP, RPL3, CLEC3A, CLEC11A, SFTPA1,
MAP2K6, UBQLNL, FDXACB1, TNFSF9, CTDNEP1, PNPLA3, NFIX, HMGCS1, HSPD1, OR1M1, HBS1L, TRIM69, CFC1B, CLEC2D, TAGLN3, MDP1, NSUN4, ILRUN, NPIPA5, EGFLAM, PYDC2, DIO3, TEKT4, AAR2, PXK,
SIVA1, LCN2, CLCN1, CSDC2, SHPK, LCN12, ODAPH, NISCH, ARHGAP11B, PEMT, CDT1, KRT16, COL25A1, SLC22A23, MRGBP, OR6T1, PPP2R2B, ASS1, MFAP5, MICU3, SAMM50, MTRES1, TMEM210, IKBKG, NIBAN3,
ACOT4, VPS35L, DDX27, SCX, OR5T3, SLC39A13, HADHA, IQGAP1, POLR1D, UPF3A, TIMM10B, ARFIP2, LILRB5, CRELD1, HEATR4, OR4N4, OSBPL7, ZNF33B, RHBG, AMOT, DOCK3, EFNA4, EFNA4-EFNA3, DENND1C, CCL5,
BLOC1S1, LBHD2, WFDC1, RETREG3, TEX261, RASL10B, CDHR4, DUSP3, GART, BORCS6, GALNT12, HSPA12B, EIF3I, OR2V2, DCTN3, PPFIA1, CLEC5A, MPIG6B, CRYBA4, ZMYM6, SNRPA, RAX, RAD50, RCN3, BMP4,
ARHGEF7, LRRFIP1, OR52L1, DEFB124, SMARCB1, PTK6, TLE7, URAD, IQCK, OR7C2, HLA-DRB5, ZNF595, TARDBP, FGF1, TP53TG5, MAN2B1, WDR83, ZNF133, RRP1B, RCHY1, ICAM4, CHST11, HHATL, GOLGA8S, GOLGA8F,
RBBP6, TMEM140, XXYLT1, NSD2, DUS1L, MRPL20, PEX11A, WDR93, DNASE1L2, POM121C, SNN, PIP4K2C, SPEM3, GPIHBP1, MARCHF10, FEM1C, DPH2, CXCL2, ALDH16A1, MRPL13, KCNK4, BAD, MAX, KIF6, REM1,
SCGB1D4, ARHGEF11, LRIG1, NAA16, UCN3, BCAT2, SPDYE17, UNG, OR8K1, TEKTL1, NLRC5, PEF1, RDH11, FAM3C, IGHMBP2, MRPL21, DDTL, SPDYE16, SPART, MFSD6L, IL10, SUGCT, NBPF3, INPP5A, MRPS23,
LRRC28, TTC23, OSCAR, NDUFA3, CCL17, S100A7, CYB561, OR7G1, RBM17, COQ5, PSMA8, OGFOD2, KISS1R, PPP6R3, GBP2, ZNF805, ARG2, TNFAIP8L2-SCNM1, NAMPT, PRSS54, GINS3, ZNF616, PLIN4, L1TD1, ZNF697,
PSMB5, PLS3, IGSF8, CUL5, CSNK1A1, SKOR1, AEN, ZCCHC13, LRRC26, AZIN2, PFAS, DPM1, GPR6, B3GNT4, UBE2S, RASL11A, MOCS1, GMIP, FAM9A, ALS2CL, NAPEPLD, HSPA13, VEGFB, TNFAIP2, AMIGO3,
KRT73, ARL11, NACA, MPV17L2, ITIH1, ECI1, FZD4, HIGD2B, BBS4, CTCF, TMEM109, PITPNM1, SLC22A4, GATAD2B, TAS2R60, PHF20, TMEM213, MAEA, SLC39A1, ZNF181, PARP10, RHOG, MAP1LC3A, BCL9L, C1QBP,
NECTIN4, FAM222B, SDR9C7, SULT1A4, NPW, IP6K3, GLE1, OR10K1, MLLT11, JAK3, FRMD4A, TNNI2, FAM193A, NYNRIN, BGN, SMIM13, GPS1, LINGO4, OR51A2, ATP11C, MRPS35, F12, RLN3, FREY1, IRAK1,
PRSS8, SLC30A3, DNAJC5G, BCAR1, LDHAL6B, ZNF554, PGAM2, VAV1, TMX4, NCOA3, KIAA1328, PLEKHB1, CGNL1, ZBTB34, PRKACG, CCDC33, ACTRT3, ECSIT, PGAM4, NT5DC1, DDOST, ELAPOR1, FCER1A, VSIG2, BAIAP2,
CSRP3, TMEM214, SEPTIN6, INSIG2, COX7C, MRPS9, DEFB4A, SDHD, TIMM8B, PAGE3, CCNA2, APOC2, PTPRU, SYN3, CD28, CMTR1, CEACAM1, PPP1R3C, ATP2A2, SASH3, RAB2B, TIGD6, DDB2, UPK3BL1, GGT7,
CCN4, MYH6, HOOK3, REC8, DBNL, PARD3B, ADH1A, DNAH1, TNFRSF6B, LELP1, CCDC182, SVIL, MICOS10, KLHL42, ZNF765, GMPR, BRICD5, MC1R, SRPX2, FAM151A, ERO1B, OR4N2, PPP2R5C, EMC3, ITGB4,
ACOX1, TEN1, ZNF157, ZNF557, ACBD3, ODAD1, TMEM106B, FUBP3, FRAT1, EFHD2, ILF2, USP39, SOCS2, SMIM7, GPSM2, GDPGP1, VGLL3, SLC13A4, RBMS2, OR4F29, OR4F21, OR4F16, PJA1, AQP6, UGT2B4,
HNRNPA3, PIK3AP1, PDLIM2, RORC, GPR162, ZNF625, TUBB8B, GALP, MSANTD3-TMEFF1, MOSPD3, PRR23D2, CREB3L3, NFAT5, KLKB1, ST6GALNAC4, LRRC47, NPIPB15, CCDC197, ZNF844, ALKBH7, RNF225, CWF19L1, SNX21, PEX39, IL17C,
ASXL1, FCER1G, GPAT2, LBHD1, UQCRQ, GDF9, CLBA1, NRN1L, ASAP3, YWHAZ, PSG5, TGIF2LY, TGIF2LX, POLR2L, ALDH1L1, ADGRF5, GGA3, KANK4, KIF20B, PDK2, OXSR1, RPP14, HTD2, SHOC1, EXT2,
CTSK, EFNA3, CA5B, TRIM63, ABHD14A, AMER3, TAF11L7, ATP1A4, SGO2, MROH2B, AUH, MYO3A, NKX2-3, ZMYM2, ASCL4, TMEM62, SLC5A6, MUC21, CRB1, TMEM102, FAM236A, SCARB2, CHCHD6, BBS1, PKD1L2,
CDY1B, IFT140, ZNF260, PRDM11, OR2T5, SSR4, FCHSD1, FKBP14, PLEKHA8, SIGLEC14, SIGLEC5, KLK14, TBC1D9, RFC4, ISM1, OLFML1, USP44, IKZF5, TMEM59, NDUFB7, LRRC8C-DT, IGSF22, MSI2, DYNC2I1, PRELID1

Gene set: RARB
retinoic acid receptor, beta. This gene encodes retinoic acid receptor beta, a member of the thyroid-steroid hormone receptor superfamily of nuclear transcriptional regulators. This receptor localizes to the cytoplasm and to subnuclear compartments. It binds retinoic acid, the biologically active form of vitamin A which mediates cellular signalling in embryonic morphogenesis, cell growth and differentiation. It is thought that this protein limits growth of many cell types by regulating gene expression. The gene was first identified in a hepatocellular carcinoma where it flanks a hepatitis B virus integration site. Alternate promoter usage and differential splicing result in multiple transcript variants. [provided by RefSeq, Mar 2014] (NCBI Entrez Gene Database, 5915)
Link: https://ncbi.nlm.nih.gov/gene/5915
